# mitochondrial mRNA processing

Organism: Schizosaccharomyces pombe
Source: Gene Ontology annotations
Aspect: biological process
Evidence codes: IC inferred by curator; ISO sequence orthology; ISS sequence or structural similarity

Steps involved in processing precursor RNAs arising from transcription of operons in the mitochondrial genome into mature mRNAs.

Genes annotated directly (5):
- atp25 (ATP synthase complex assembly protein atp25): involved in, IC
- cob1-I1: involved in, ISO
- cox24 (mitochondrial 37S ribosomal protein mS38): involved in, ISO
- mss116 (ATP-dependent RNA helicase Mss116): involved in, ISS
- ppr7 (PPR repeat-containing protein Ppr7): involved in, ISO

Further genes annotated to more specific terms (2):
- rpm1 (3' ssRNA-specific 3'-to-5' exonuclease)
- rpm2 (ATP-dependent RNA helicase Rpm2)

Identifier: GO:0090615
Parent terms: is a mitochondrial RNA metabolic process; is a mitochondrial RNA processing; is a mRNA processing
Child terms with annotated genes: mitochondrial mRNA 3'-end processing (2)
